ZNF83 (zinc finger protein 83)
Homo sapiens, ChEA3 tissue library, circulatory

Content: genes co-expressed with the factor in samples of this tissue

Co-expressed genes (300):
ZFP14 RNPC3 ZNF33A POLR1HASP DMTF1 ZBTB37 BAZ2B RP11-33B1.1 ZNF37BP GOLGA8N RP11-1023L17.1 N4BP2L2 CLK4 ZNF280D KLF8 SHPRH MBD5 UBN2 TTC34 AGO3 ZNF546 ZNF529 AKAP9 SPEF2 EFCAB13
ZNF791 TUT4 ZNF347 MAGI2 GALR1 CCDC125 CCDC171 FRA10AC1 ZNF445 LRRC37BP1 SCAF11 ZNF670-ZNF695 ARHGEF6 ERVW-1 RP11-504P24.3 KANSL1L MTO1 ZNF506 RP11-22B10.3 GATAD1 ZNF518A ZNF37A ZNF283 AC024560.3 TIGD1
MAK GOLGA2P5 BPTF PNISR ZBTB44 AKR1B15 ANKRD20A8P RABGAP1L ZNF248 SPATA6L EYS SREK1 LYST SSBP2 TRIM52 BMS1P1 CYB5R4 CTD-2554C21.2 MON2 FGF13 PHC3 ATF7IP PHIP OLA1P3 AC008072.1
UNC80 CCDC7 USF3 HELB RP11-308D16.2 AL023806.1 C12orf76 ARHGEF9 ZNF519 SMIM8 ZNF44 FAM47E NKTR CLHC1 CAPS2 FNTA KMT2C ZNF224 CCDC30 ZNF141 STK33 DDX17 MTRFR ZNF292 BRD10
RP11-646I6.3 GABPB2 CC2D2B INO80D ALG13 ZNF808 CPLANE1 LRRC37B PFN1P2 UTS2B CD302 PIAS1 AK9 TMC2 CFLAR OGA ARID2 ZNF439 NSD3 RP11-124L9.2 LHFPL5 TEX9 B4GALNT2 MTCO2P11 ZC3H6
OGT PGBD2 CLN5 ARID1B CCDC180 RALGAPA1 ZMYM6 KIAA2012 ZNF471 SYNE2 IGFL4 RP11-153M7.3 BCLAF3 ZNF75D ZNF233 VPS13B GPATCH2L VNN3P ZNF429 NXNL2 GOLGA8J DDHD1 SMAD2 ZNF638 SOS2
ZEB2 ADH4 ZNF154 RPAP2 ZNF91 ATRX ZNF107 DELEC1 NIPBL PPP5D1P PPP2R2B ODF2L SERPINA10 LASP1NB ZNF562 C4BPB ARHGAP15 ASH1L CDKL5 PLGLB1 GOLGA2P11 TTC14 ZNF814 TRAPPC3L ZNF621
NOTCH2NLA MED28 ZNF780B CTD-2311M21.2 CYB5R5 ZNF235 USP15 EFHC1 ZSCAN30 NOPCHAP1 CCDC122 ZBTB25 PTGR2 BLOC1S6 HLA-L NPHP3 NPAP1 ZNF615 KIAA0825 ANKRD36BP2 ADGRG2 ZNF708 KLRD1 APOL4 RP11-455G16.1
WHAMMP3 NFX1 KRABD5 TEX35 ZNF440 ACSM2A POU5F2 RBM39 RP11-453N18.1 SULT1C5P SOX5 DPY19L2P2 ANKLE1 QTMAN ZNF559 AL354822.1 ZNF793 ANKRD10 NUDT16L2P SYT15 SLC13A4 ZNF483 CTD-2245F17.3 RCOR3 C6orf163
LINC02898 EPPIN FBXL4 ESR1 WASH5P GPR155 CCDC200 ZNF514 RP11-147L13.7 NPIPB4 STARD9 GADL1 DLEU1 CCDC66 DYNAP ZNF43 PDXDC2P CMKLR1 MKLN1 ACSM2B SNX13 C4orf36 PTEN AC073333.1 CREBZF
ZNF480 BRWD1 ZNF441 ABI2 PURA L3MBTL1 USP49 ZNF136 RP11-386I23.1 BBIP1 PUS7L CARINH KPNA5 SHC4 HMBOX1 CARF ZDHHC17 RBM5 ZNF431 TMEM45A ACSBG1 CHD9 ABCA5 ASB4 SECISBP2
NPIPB5 CEP350 ZNF667 WTIP NAIP PARGP1 ANKRD36C MLH3 NRIP2 ZNF605 ZNF675 NFAT5 ANKRD36 POLK LRIG2 SCART1 KCNB1 ORC4 ZMYM2 RP11-231N9.1 TET1 RP11-203I2.2 MGAT4C CCDC148 LRCH3
